Organism: Homo sapiens
Source: Harmonizome dataset Phosphosite Textmining Biological Term Annotations
Set type: biological term
Association: protein-biological term associations by occurrence of biological term in abstracts of publications describing phosphosite on protein
Measurement: association by text-mining

Genes (43):
- ACACA (acetyl-CoA carboxylase alpha)
- AKT1 (AKT serine/threonine kinase 1)
- AKT2 (AKT serine/threonine kinase 2)
- CARM1 (coactivator associated arginine methyltransferase 1)
- CCND1 (cyclin D1)
- CDK1 (cyclin dependent kinase 1)
- CHEK1 (checkpoint kinase 1)
- CREBBP (CREB binding lysine acetyltransferase)
- EGFR (epidermal growth factor receptor)
- ELK1 (ETS transcription factor ELK1)
- ERBB2 (erb-b2 receptor tyrosine kinase 2)
- ESR1 (estrogen receptor 1)
- ESR2 (estrogen receptor 2)
- ESRRA (estrogen related receptor alpha)
- FOXO3 (forkhead box O3)
- GSK3B (glycogen synthase kinase 3 beta)
- H3-3A (H3.3 histone A)
- IGF1R (insulin like growth factor 1 receptor)
- IRS1 (insulin receptor substrate 1)
- ITGB3BP (integrin subunit beta 3 binding protein)
- MAP2K1 (mitogen-activated protein kinase kinase 1)
- MAPK1 (mitogen-activated protein kinase 1)
- MAPK14 (mitogen-activated protein kinase 14)
- MAPK3 (mitogen-activated protein kinase 3)
- MAPK8 (mitogen-activated protein kinase 8)
- MDM2 (MDM2 proto-oncogene)
- NCOA2 (nuclear receptor coactivator 2)
- NCOA3 (nuclear receptor coactivator 3)
- NCOA6 (nuclear receptor coactivator 6)
- NOS3 (nitric oxide synthase 3)
- PELP1 (proline, glutamate and leucine rich protein 1)
- POLR2A (RNA polymerase II subunit A)
- PRKAA2 (protein kinase AMP-activated catalytic subunit alpha 2)
- RARA (retinoic acid receptor alpha)
- RPS6 (ribosomal protein S6)
- RPS6KA1 (ribosomal protein S6 kinase A1)
- RPS6KB1 (ribosomal protein S6 kinase B1)
- SRC (SRC proto-oncogene, non-receptor tyrosine kinase)
- STAT5A (signal transducer and activator of transcription 5A)
- STAT5B (signal transducer and activator of transcription 5B)
- TOPBP1 (DNA topoisomerase II binding protein 1)
- TP53 (tumor protein p53)
- WBP2 (WW domain binding protein 2)

Gene list: eralpha
